Gene list: negative regulation of epithelial cell differentiation
Species: Homo sapiens
Database: Harmonizome dataset GO Biological Process Annotations
Description: Any process that stops, prevents, or reduces the frequency, rate or extent of epithelial cell differentiation. (Gene Ontology, GO_0030857)
Link: http://amigo.geneontology.org/amigo/term/GO:0030857
Set type: biological process
Association: gene-biological process associations from curated gene annotations
Measurement: association by literature curation

Genes (33):
HES1 IFNG EZH2 REG3G MSX2 ZEB1 NKX6-3 REG3A GRHL2 HOXA7 CAV1 GDF3 STAT1 CCND1 TBX3 NODAL NOTCH4 OSR1 FRZB SMO S1PR3 XDH IL13 FOXP4 ACVRL1
DLL1 SOX9 SRSF6 TP63 CITED1 YAP1 GSK3A GSK3B
